Organism: Homo sapiens
Source: MSigDB 2026.2.Hs, GO biological process

Members (1609):
AACS, AADAT, AASDH, AASDHPPT, AASS, ABAT, ABCA1, ABCA2, ABCA5, ABCB11, ABCC1, ABCC10, ABCC6, ABCD1, ABCD2, ABCD3, ABCD4, ABCG1, ABCG2, ABCG4, ABHD1, ABHD10, ABHD12, ABHD14B, ABHD2,
ABHD3, ABHD6, ACAA1, ACAA2, ACACA, ACACB, ACAD10, ACAD11, ACAD8, ACAD9, ACADL, ACADM, ACADS, ACADSB, ACADVL, ACAT1, ACAT2, ACBD4, ACBD5, ACBD7, ACER1, ACER2, ACER3, ACLY, ACMSD,
ACO1, ACO2, ACOT1, ACOT11, ACOT12, ACOT2, ACOT4, ACOT6, ACOT7, ACOT8, ACOT9, ACOX1, ACOX2, ACOX3, ACOXL, ACP3, ACSBG1, ACSBG2, ACSF2, ACSF3, ACSL1, ACSL3, ACSL4, ACSL5, ACSL6,
ACSM1, ACSM2A, ACSM2B, ACSM3, ACSM4, ACSM5, ACSM6, ACSS1, ACSS2, ACSS3, ACTN3, ADA, ADA2, ADCK2, ADCY1, ADCY10, ADCY2, ADCY3, ADCY4, ADCY5, ADCY6, ADCY7, ADCY8, ADCY9, ADCYAP1R1,
ADH1A, ADH1B, ADH1C, ADH4, ADH5, ADH6, ADH7, ADHFE1, ADI1, ADIPOQ, ADIPOR1, ADIPOR2, ADK, ADM, ADNP, ADPGK, ADSL, ADSS1, ADSS2, ADTRP, AFMID, AGK, AGMAT, AGT, AGTR1,
AGXT, AGXT2, AHCY, AHCYL1, AHCYL2, AIG1, AK1, AK2, AK3, AK4, AK5, AK6, AK9, AKR1A1, AKR1B1, AKR1B10, AKR1B15, AKR1C1, AKR1C2, AKR1C3, AKR1C4, AKR1C8, AKR1D1, AKR7A2, AKT1,
AKT2, ALDH18A1, ALDH1A1, ALDH1A2, ALDH1A3, ALDH1B1, ALDH1L1, ALDH1L2, ALDH2, ALDH3A2, ALDH3B1, ALDH3B2, ALDH4A1, ALDH5A1, ALDH6A1, ALDH7A1, ALDH8A1, ALDOA, ALDOB, ALDOC, ALKBH7, ALOX12, ALOX12B, ALOX15, ALOX15B,
ALOX5, ALOX5AP, ALOXE3, ALPL, AMACR, AMDHD1, AMDHD2, AMPD1, AMPD2, AMPD3, AMT, ANGPTL3, ANGPTL4, ANKH, ANTKMT, AOAH, AOX1, APIP, APOA1, APOA4, APOA5, APOB, APOC1, APOC2, APOC3,
APOD, APOE, APOF, APOL2, APP, APPL2, APRT, AQP8, ARG1, ARG2, ARHGAP11B, ARL2, ARNT, ARPP19, ART4, ARV1, AS3MT, ASAH1, ASAH2, ASAH2B, ASL, ASNS, ASPA, ASPDH, ASRGL1,
ASS1, ATCAY, ATF4, ATIC, ATP1A2, ATP1B1, ATP2B4, ATP5F1A, ATP5F1B, ATP5F1C, ATP5F1D, ATP5F1E, ATP5F1EP2, ATP5IF1, ATP5MC1, ATP5MC2, ATP5MC3, ATP5ME, ATP5MF, ATP5MG, ATP5MGL, ATP5MJ, ATP5MK, ATP5PB, ATP5PD,
ATP5PF, ATP5PO, ATP6V0C, ATP6V1A, ATP6V1B1, ATP6V1B2, ATPSCKMT, AUH, AVP, AVPR1A, AVPR1B, AWAT1, AWAT2, B4GALNT2, BAAT, BAD, BCAT1, BCAT2, BCKDHA, BCKDHB, BCKDK, BCO1, BCO2, BDH1, BDH2,
BEND3, BGLAP, BHMT, BHMT2, BLMH, BLOC1S6, BMP2, BMP5, BMP6, BPGM, BPHL, BPNT1, BRAT1, BRCA1, BRS3, BTD, C1QTNF12, C1QTNF3, C1QTNF9, C1QTNF9B, CACNA1H, CAD, CAMP, CARD11, CARMIL1,
CARNMT1, CARNS1, CARTPT, CASK, CASP1, CAV1, CBFA2T3, CBR1, CBR3, CBR4, CBS, CD244, CD36, CD38, CD74, CDA, CDADC1, CDO1, CEACAM1, CEL, CES1, CES2, CETP, CH25H, CHLSN,
CHST1, CHST15, CLCN2, CLK2, CLN3, CLN6, CLN8, CLPX, CLSTN3, CMAHP, CMAS, CMPK1, CMPK2, CNP, COASY, COP1, COQ2, COQ3, COQ4, COQ5, COQ6, COQ7, COQ8A, COQ8B, COQ9,
COX11, CPA1, CPS1, CPT1A, CPT1B, CPT1C, CPT2, CRAT, CREB1, CROT, CRTC2, CRY1, CRYL1, CRYM, CS, CSAD, CSGALNACT1, CTDSPL2, CTH, CTHRC1, CTNS, CTPS1, CTPS2, CYGB, CYP11A1,
CYP11B1, CYP11B2, CYP17A1, CYP1A1, CYP1A2, CYP1B1, CYP21A2, CYP24A1, CYP26A1, CYP26B1, CYP26C1, CYP27A1, CYP27B1, CYP27C1, CYP2A13, CYP2A6, CYP2A7, CYP2B6, CYP2C18, CYP2C19, CYP2C8, CYP2C9, CYP2D6, CYP2D7, CYP2E1,
CYP2F1, CYP2J2, CYP2R1, CYP2S1, CYP2U1, CYP2W1, CYP39A1, CYP3A4, CYP3A5, CYP3A7, CYP46A1, CYP4A11, CYP4A22, CYP4B1, CYP4F11, CYP4F12, CYP4F2, CYP4F22, CYP4F3, CYP4F8, CYP4V2, CYP4Z1, CYP51A1, CYP7A1, CYP7B1,
CYP8B1, D2HGDH, DAB2, DAGLA, DAGLB, DAO, DBI, DBT, DCAF5, DCAKD, DCK, DCTD, DCTPP1, DCXR, DDAH1, DDB1, DDO, DECR1, DECR2, DEGS1, DEGS2, DERA, DGAT1, DGAT2, DGKQ,
DGLUCY, DGUOK, DHCR24, DHCR7, DHDDS, DHDH, DHFR, DHFR2, DHFRP1, DHODH, DHRS3, DHRS4, DHRS7, DHRS9, DHTKD1, DIP2A, DKK3, DKKL1, DLAT, DLD, DLG1, DLG2, DLST, DNAJC30, DNM1L,
DNPH1, DPEP1, DPEP2, DPEP3, DPYD, DPYS, DTYMK, DUT, DYRK2, EBP, ECH1, ECHDC1, ECHDC2, ECHDC3, ECHS1, ECI1, ECI2, EDN1, EDN2, EDNRB, EFL1, EGLN2, EGR1, EHHADH, EIF6,
ELOVL1, ELOVL2, ELOVL3, ELOVL4, ELOVL5, ELOVL6, ELOVL7, ENO1, ENO2, ENO3, ENO4, ENOPH1, ENPP1, ENPP3, ENPP4, ENSG00000274276, ENSG00000293349, ENTPD1, ENTPD2, ENTPD3, ENTPD4, ENTPD5, ENTPD6, ENTPD7, ENTPD8,
EP300, EPHA2, EPHX1, EPHX2, EPM2AIP1, ERFE, ERH, ERLIN1, ERLIN2, ESD, ETFA, ETFB, ETFBKMT, ETFDH, EXTL2, FA2H, FAAH, FAAH2, FABP2, FABP3, FABP5, FADS1, FADS2, FADS2B, FADS3,
FADS6, FAH, FAHD1, FAHD2A, FAHD2B, FANCD2OS, FAR1, FAR2, FASN, FBN1, FBN2, FBN3, FBP1, FBP2, FCSK, FDFT1, FDPS, FDX1, FDX2, FDXR, FGF1, FGF19, FGF23, FGFR4, FGGY,
FH, FHIT, FIGNL1, FIS1, FITM2, FLAD1, FLCN, FMO1, FMO2, FMO5, FN3K, FOLH1, FOLH1B, FOLR2, FOXK1, FOXK2, FOXO1, FPGS, FPGT, FSHB, FUCA1, FUCA2, FUOM, FUT1, FUT2,
FUT4, FUT5, FUT6, FUT7, FUT8, FUT9, G6PC1, G6PC2, G6PC3, G6PD, GAA, GAD1, GAD2, GAL3ST3, GALE, GALK1, GALK2, GALM, GALR2, GALT, GAMT, GAPDH, GAPDHS, GARS1, GART,
GATD1, GATM, GBA1, GBA2, GCAT, GCDH, GCG, GCH1, GCK, GCKR, GCLC, GCLM, GCSH, GDA, GDE1, GDF15, GDPD1, GDPD3, GDPGP1, GFI1, GFPT1, GFPT2, GFUS, GGCX, GGT1,
GGT2P, GGT3P, GGT5, GGT6, GGT7, GGTA1, GGTLC1, GGTLC2, GGTLC3, GHRL, GHSR, GIMAP7, GIP, GIT1, GK, GK2, GK5, GLB1, GLB1L, GLB1L2, GLB1L3, GLDC, GLRX, GLS, GLS2,
GLUD1, GLUD2, GLUL, GLYAT, GLYATL1, GLYATL1B, GLYCTK, GMDS, GMPPA, GMPPB, GMPR, GMPR2, GMPS, GNAI1, GNAI3, GNAT1, GNB3, GNE, GNMT, GNPDA1, GNPDA2, GNPNAT1, GOT1, GOT1L1, GOT2,
GPAT4, GPD1L, GPD2, GPER1, GPI, GPIHBP1, GPLD1, GPR146, GPRC6A, GPT, GPT2, GPX1, GPX4, GRHPR, GSTA1, GSTM1, GSTM2, GSTM4, GSTO1, GSTO2, GSTP1, GSTZ1, GTPBP1, GUCA1A, GUCA1ANB-GUCA1A,
GUCA2B, GUCY1A1, GUCY1A2, GUCY1B1, GUCY2C, GUCY2D, GUCY2F, GUK1, H6PD, HAAO, HACD1, HACD2, HACD3, HACD4, HACL1, HACL2, HADH, HADHA, HADHB, HAGH, HAL, HAO1, HAO2, HDAC4, HDC,
HDDC2, HDLBP, HECTD4, HEMK2, HGD, HIBADH, HIBCH, HIF1A, HINT1, HK1, HK2, HK3, HKDC1, HLCS, HMGCL, HMGCLL1, HMGCR, HMGCS1, HMGCS2, HNF1A, HNF4A, HNMT, HOGA1, HPD, HPDL,
HPGD, HPGDS, HPRT1, HSD11B2, HSD17B1, HSD17B10, HSD17B12, HSD17B14, HSD17B3, HSD17B4, HSD17B6, HSD17B7, HSD17B8, HSD3B1, HSD3B7, HSPA1A, HSPA1B, HSPA8, HTD2, HYI, HYKK, IDH1, IDH2, IDH3A, IDH3B,
IDH3G, IDI1, IDO1, IDO2, IFNG, IGF1, IGF2, IL1B, IL4, IL4I1, IMPA1, IMPA2, IMPDH1, IMPDH2, INPP4A, INPP4B, INPP5A, INPP5B, INPP5J, INS, INSIG1, INSIG2, INSR, IP6K1, IP6K2,
IP6K3, IPMK, IPPK, IRS1, IRS2, ISYNA1, ITPA, ITPK1, ITPKA, ITPKB, ITPKC, IVD, JMJD8, KARS1, KAT2A, KAT2B, KCNJ11, KCNQ1, KDM3A, KGD4, KHK, KIF12, KLHL25, KMO, KPNB1,
KYNU, L2HGDH, LACC1, LBR, LCAT, LDHA, LDHAL6A, LDHAL6B, LDHB, LDHC, LDHD, LDLR, LDLRAP1, LEP, LHB, LHCGR, LIAS, LINC03106, LIPC, LIPE, LIPG, LIPT2, LONP2, LPCAT3, LPGAT1,
LPIN1, LPIN2, LPIN3, LPL, LRAT, LRP5, LRRK2, LSS, LTA4H, LTC4S, MACROD1, MACROD2, MACROH2A1, MAGI3, MAN2A1, MAN2A2, MAN2B1, MAN2B2, MAN2C1, MAP2K1, MAPDA, MAPK1, MAPKAPK2, MARCHF6, MARS1,
MAT1A, MBD4, MBTPS1, MBTPS2, MCAT, MCCC1, MCCC2, MCEE, MDH1, MDH1B, MDH2, ME1, ME2, ME3, MECR, MFN1, MFSD2A, MGAT4A, MGLL, MGST2, MGST3, MID1IP1, MIF, MIMS2, MINPP1,
MIOX, MIR103A1, MIR107, MIR132, MIR182, MIR185, MIR204, MIR21, MIR210, MIR27A, MIR27B, MIR30C1, MIR33A, MIR342, MIR548P, MIR675, MIR766, MIR96, MIR98, MLST8, MLXIPL, MLYCD, MME, MMUT, MOGAT3,
MPI, MPP1, MPST, MRI1, MRS2, MSMO1, MST1, MT-ATP6, MT-ATP8, MT-ND1, MT-ND2, MT-ND3, MT-ND4, MT-ND4L, MT-ND5, MT-ND6, MTAP, MTARC1, MTARC2, MTCL2, MTHFD1, MTHFD1L, MTHFD2, MTHFD2L, MTHFR,
MTHFS, MTLN, MTOR, MTR, MTRR, MVD, MVK, MYH3, MYH4, MYH6, MYH7, MYH8, NAAA, NADK, NADK2, NADSYN1, NAGK, NAGS, NAIP, NAMPT, NANP, NANS, NAPEPLD, NAPRT, NAXD,
NAXE, NCOA2, NCOR1, NDUFA1, NDUFA10, NDUFA11, NDUFA12, NDUFA13, NDUFA2, NDUFA3, NDUFA5, NDUFA6, NDUFA7, NDUFA8, NDUFA9, NDUFAB1, NDUFB1, NDUFB10, NDUFB11, NDUFB2, NDUFB3, NDUFB4, NDUFB5, NDUFB6, NDUFB7,
NDUFB8, NDUFB9, NDUFC1, NDUFC2, NDUFS1, NDUFS2, NDUFS3, NDUFS4, NDUFS5, NDUFS6, NDUFS7, NDUFS8, NDUFV1, NDUFV2, NDUFV3, NEIL1, NEIL2, NFKB1, NIT2, NLRC4, NME1, NME2, NME3, NME4, NME5,
NME6, NME7, NME9, NMNAT1, NMNAT2, NMNAT3, NMRK1, NMRK2, NNMT, NNT, NOCT, NOS1, NOS2, NOS3, NOX1, NOX4, NOXRED1, NPC1, NPC1L1, NPL, NPPA, NPPB, NPPC, NPR1, NPR2,
NR0B1, NR0B2, NR1D1, NR1H2, NR1H3, NR1H4, NR5A2, NSDHL, NT5C, NT5C1A, NT5C1B, NT5C2, NT5C3A, NT5DC4, NT5E, NT5M, NTHL1, NTSR1, NUDT1, NUDT10, NUDT11, NUDT12, NUDT13, NUDT14, NUDT15,
NUDT16, NUDT17, NUDT18, NUDT19, NUDT2, NUDT3, NUDT4, NUDT4B, NUDT5, NUDT7, NUDT8, NUDT9, NUPR1, OARD1, OAS1, OAT, OCRL, OGDH, OGDHL, OGG1, OGT, OLA1, OLAH, OMA1, OPA1,
OSBP, OSBPL1A, OSBPL2, OSBPL3, OSBPL5, OSBPL6, OSBPL7, OSBPL9, OTC, OTOG, OTOGL, OXCT1, OXCT2, OXSM, P2RX7, P2RY1, P2RY6, P4HB, PAH, PAICS, PANK1, PANK2, PANK3, PANK4, PAPSS1,
PAPSS2, PAQR3, PARG, PARK7, PARP1, PARP10, PARP14, PARP16, PARP9, PC, PCBD1, PCBD2, PCCA, PCCB, PCK1, PCK2, PDE10A, PDE1A, PDE2A, PDE4A, PDE4B, PDE4C, PDE4D, PDE5A, PDE7A,
PDE7B, PDE8A, PDE8B, PDE9A, PDHA1, PDHA2, PDHB, PDHX, PDK1, PDK2, PDK3, PDK4, PDP1, PDPR, PDSS1, PDSS2, PDXK, PDXP, PECR, PEDS1, PER2, PEX13, PEX2, PFAS, PFKFB1,
PFKFB2, PFKFB3, PFKFB4, PFKL, PFKM, PFKP, PGAM1, PGAM2, PGAM4, PGD, PGK1, PGK2, PGLS, PGM1, PGM2, PGM3, PGP, PHGDH, PHKA1, PHKG2, PHYH, PIBF1, PID1, PINK1, PIP4P1,
PIPOX, PKLR, PKM, PLA2G10, PLA2G15, PLA2G1B, PLA2G2F, PLA2G3, PLA2G4A, PLA2G4B, PLA2G4C, PLA2G4D, PLA2G5, PLAA, PLB1, PLCB1, PLEK, PLIN5, PLPBP, PLPP1, PLPP2, PLPP3, PLPP6, PM20D1, PMAIP1,
PMM1, PMM2, PMVK, PNKD, PNLIP, PNLIPRP1, PNLIPRP2, PNLIPRP3, PNP, PNPLA2, PNPLA3, PNPLA4, PNPLA8, PNPO, POFUT3, PON1, PON2, PON3, POR, PPA2, PPARA, PPARD, PPARG, PPARGC1A, PPAT,
PPCDC, PPCS, PPIP5K1, PPIP5K2, PPM1K, PPP1CA, PPP1R3B, PPP1R3E, PPP2CA, PPT1, PPT2, PPTC7, PRG3, PRKAA1, PRKAA2, PRKACA, PRKAG1, PRKAG2, PRKAG3, PRKG2, PRKN, PRMT3, PRODH, PRODH2, PROX1,
PRPS1, PRPS1L1, PRPS2, PRPSAP1, PRPSAP2, PRTFDC1, PRXL2B, PRXL2C, PSAT1, PSEN1, PSPH, PTGDS, PTGES, PTGES2, PTGES3, PTGIS, PTGR1, PTGR2, PTGR3, PTGS1, PTGS2, PTH, PTH1R, PTHLH, PTPN2,
PTS, PYCARD, PYCR1, PYCR2, PYCR3, QDPR, QKI, QNG1, QPRT, RAB23, RAN, RBKS, RBP1, RBP4, RD3, RDH10, RDH11, RDH12, RDH13, RDH14, RDH16, RDH5, RDH8, RENBP, REST,
RETSAT, REXO2, RFK, RHOQ, RIDA, RIMKLA, RIMKLB, RORA, RORC, RPE, RPE65, RPEL1, RPIA, RPTOR, RRM1, RRM2, RRM2B, RTN4IP1, RUNDC3A, SAMHD1, SARM1, SC5D, SCAP, SCARF1, SCD,
SCD5, SCP2, SCPEP1, SDHA, SDHAF3, SDHB, SDHC, SDHD, SDR16C5, SDR9C7, SDS, SDSL, SEC14L2, SELENOS, SEPHS1, SEPHS2, SEPSECS, SFXN1, SFXN3, SGPL1, SGPP1, SGPP2, SHMT1, SHMT2, SHPK,
SIGMAR1, SIK1, SIRT1, SIRT2, SIRT4, SIRT5, SIRT6, SIRT7, SLC16A1, SLC16A12, SLC16A3, SLC16A9, SLC17A1, SLC17A3, SLC19A1, SLC19A2, SLC19A3, SLC22A11, SLC22A12, SLC22A13, SLC23A1, SLC23A2, SLC25A10, SLC25A11, SLC25A12,
SLC25A13, SLC25A15, SLC25A16, SLC25A17, SLC25A18, SLC25A19, SLC25A2, SLC25A21, SLC25A22, SLC25A32, SLC25A42, SLC25A44, SLC25A51, SLC27A1, SLC27A2, SLC27A3, SLC27A4, SLC27A5, SLC27A6, SLC2A1, SLC2A3, SLC2A6, SLC2A9, SLC34A1, SLC35A1,
SLC35A2, SLC35A3, SLC35C1, SLC37A4, SLC39A14, SLC39A8, SLC45A3, SLC46A1, SLC4A4, SLC4A7, SLC5A6, SLC5A8, SLC6A8, SMUG1, SNAI1, SNAI2, SNCA, SNX17, SOAT1, SOAT2, SORBS1, SORD, SOX9, SPHK1, SPHK2,
SPR, SPTLC1, SPTLC2, SPTLC3, SPTSSA, SPTSSB, SQLE, SRC, SRD5A2, SREBF1, SREBF2, SRR, ST3GAL1, ST6GAL1, STAR, STARD3, STARD4, STARD7, STAT3, STING1, STOML2, SUCLA2, SUCLG1, SUCLG2, SULT1A1,
SULT1A2, SULT1A3, SULT1A4, SULT1B1, SULT1C3, SULT1C4, SULT1E1, SULT2A1, SULT2B1, SYNJ1, TAFAZZIN, TALDO1, TAT, TBXAS1, TCF7L2, TDG, TDO2, TECR, TECRL, TFAP2B, TFF3, TGDS, TGFB1, TH, THEM4,
THEM5, THTPA, TIGAR, TJP2, TK1, TK2, TKFC, TKT, TKTL1, TM7SF2, TMEM135, TMSB4X, TNF, TNFRSF1A, TP53, TPH1, TPH2, TPI1, TPK1, TPST1, TPST2, TREM2, TRIB3, TRIM63, TSKU,
TSPO, TST, TTC39B, TTR, TWIST1, TXN2, TYMP, TYMS, TYSND1, UAP1, UAP1L1, UBIAD1, UBR4, UCHL1, UCK1, UCK2, UCKL1, UCP2, UGDH, UGGT1, UGGT2, UGP2, UGT1A1, UGT1A10, UGT1A3,
UGT1A4, UGT1A6, UGT1A7, UGT1A8, UGT1A9, UGT2A1, UGT2A2, UGT2A3, UMPS, UNG, UPB1, UPP1, UPP2, UPRT, URAD, UROC1, UROS, USF1, USP7, UXS1, VCP, VDAC1, VNN1, VNN2, VPS9D1,
WDTC1, WNT4, XBP1, XDH, XYLB, ZBTB20, ZBTB7A, ZFP92, ZNF692

Set: GOBP_SMALL_MOLECULE_METABOLIC_PROCESS
small molecule metabolic process
Exact source: GO:0044281
